Organism: Bos taurus
Source: Gene Ontology annotations
Aspect: cellular component
Evidence codes: IEA electronic annotation; ISS sequence or structural similarity

Genes annotated directly (5):
- DES (desmin): located in, ISS; IEA
- GPR179 (G protein-coupled receptor 179): is active in, IEA
- GRM6 (glutamate metabotropic receptor 6): is active in, IEA
- LRIT3 (leucine rich repeat, Ig-like and transmembrane domains 3): is active in, IEA
- SLC32A1 (solute carrier family 32 member 1): located in, IEA

GO term: cell tip
The region at the end of the longest axis of a cylindrical or elongated cell.
Identifier: GO:0051286
Synonyms: cell end
Parent terms: is a cell pole
Child terms with annotated genes: growing cell tip (1)
